# chrysin

Organism: Homo sapiens
Source: DSigDB
Evidence: PubChem bioassay activity

Targets (20):
- TDP1 (tyrosyl-DNA phosphodiesterase 1): Potency 18.3564 uM
- CYP2C19 (cytochrome P450 family 2 subfamily C member 19): Potency 0.7943 uM
- HIF1A (hypoxia inducible factor 1 subunit alpha): Potency 6.3096 uM
- CYP3A4 (cytochrome P450 family 3 subfamily A member 4): Potency 2.5119 uM; Potency 7.9433 uM
- ALDH1A1 (aldehyde dehydrogenase 1 family member A1): Potency 8.9125 uM
- AKR1C4 (aldo-keto reductase family 1 member C4)
- NFE2L2 (NFE2 like bZIP transcription factor 2): Potency 10.8707 uM; Potency 13.6854 uM; Ratio Potency (uM) 24.3365 uM
- VDR (vitamin D receptor)
- NR1I2 (nuclear receptor subfamily 1 group I member 2): Potency 50.1187 uM
- ESR1 (estrogen receptor 1): Potency 13.8039 uM; Ratio Potency (uM) 18.7645 uM; Potency 19.3312 uM
- CYP1A2 (cytochrome P450 family 1 subfamily A member 2)
- NR0B1 (nuclear receptor subfamily 0 group B member 1)
- STK16 (serine/threonine kinase 16)
- NR3C1 (nuclear receptor subfamily 3 group C member 1): Potency 19.4938 uM
- AHR (aryl hydrocarbon receptor): AhR Potency (uM) 10.8707 uM; Potency 12.1972 uM; Potency 39.8107 uM
- CYP19A1 (cytochrome P450 family 19 subfamily A member 1): Potency 30.6379 uM
- SMN2 (survival of motor neuron 2, centromeric): Potency 3.9811 uM
- PPARG (peroxisome proliferator activated receptor gamma): Ratio Potency (uM) 17.3739 uM
- NR1H4 (nuclear receptor subfamily 1 group H member 4)
- SMARCA2 (SWI/SNF related BAF chromatin remodeling complex subunit ATPase 2)
